Organism: Homo sapiens
Source: Enrichr library DisGeNET
Set type: genes associated with a disease
Resource: https://www.disgenet.org

Genes (232):
SLC1A2, GATA2, NLRP2, ALOX5, HPRT1, ITGAM, CYP2B6, FAS, APP, CXCL10, MEFV, HOXD3, SOD1, SET, MEIS1, HDAC1, SKP2, GRAP2, GABPA, NFATC1, MAPK8, BCAR1, MAPK14, IL10, APBB1,
SUMO2, XAB2, WNT5A, XRCC6P5, TP53, BIK, MKNK1, RUNX1, TNFSF13B, TERT, DHX9, RAD21, PBX1, SMC5, TRIM16, HIPK2, IFNG, MTOR, MUL1, CYP26A1, SRGN, CCR7, FEN1, SNIP1, ANXA1,
MIRLET7D, IL23A, CCNB1, CRK, IRF8, ATRX, PCNA, EHMT2, TERF2, POLDIP2, HOXA9, FYB1, CD47, SENP1, NCOR1, ARID3A, ZBTB32, UBA7, RMDN1, AQP9, ANXA8L1, MRE11, TBPL1, FLT3, ABCC8,
EGFR, SRA1, CBLL2, TRIM69, PPARGC1A, PRKN, TNFSF10, ABL1, CDK1, HDAC9, PML, SH3BP4, SFRP1, THBS1, HLA-DQA1, CHPT1, TF, KMT2A, SUMO1, SYBU, EGF, DISC1, NPM1, HOTAIRM1, CEBPB,
AKT1, RNPEP, CDKN2A, BMP2, RUNX1T1, PRAM1, MLLT1, JAG1, PPARG, SOAT1, VIM, POLD1, NME1, SUMO3, PTPA, MZF1, ACE, BLM, PAX5, MIR221, BCL6, RARA, GSTK1, AGTR2, ZBTB16,
ASB2, F3, RMDN3, ELANE, TNF, PLAT, TXNRD1, MECOM, ODC1, HMBOX1, IGFBP3, DAXX, PIR, S100A8, HPGDS, TXNIP, TCHP, ERBB4, ATP6AP2, PRF1, HMGN1, ME2, CD52, BCRP3, RNF4,
NFKB1, HMGN2, NCOR2, MPO, RAB40B, BRCA1, NSMCE2, FANCB, ZNF451, SGSM3, TAT, UBD, TSC1, MIR222, F9, HES1, RAB8A, RIMS2, FASLG, IL4, CYP4F3, KAT5, CASP3, BCL2, REG1A,
EIF4E, OVCA2, BLNK, CTSG, ATG7, PGR-AS1, PRDX5, SENP3, CSF2, RNF112, XPR1, MATN1, DHDDS, CDKN1A, MNDA, NR0B1, SP100, PIM2, RNF19A, NUP214, SUZ12, PTK2B, MAPK1, BCR, CXCL8,
ZFP36, ADAMTS13, NELFE, SLCO6A1, SIM2, CSF3, TFRC, ANXA8, RMDN2, RARB, PDIK1L, TMEM132D, POU5F1, ABCC11, USP7, ISG15, NBN, KAT6A, AIMP2, PMAIP1, TRAP, RGCC, AHSA1, TERF1, MIR766,
CCND1, MYC, JAK2, NFE2L2, CDKN2D, LAMC2, TGFA

Set: Promyelocytic leukemia
